Phenotype: abnormal olfactory pit morphology
Species: Xenopus laevis
Database: Xenbase phenotype annotations
Description: Any unspecified morphological anomaly of the olfactory pit, such as, for example, abnormal shape or colour.
Identifier: XPO:0102966
Synonyms: abnormal morphology of olfactory pit

Genes whose perturbation gives this phenotype (2):
- atp6v0c.L (ATPase, H+ transporting, lysosomal 16kDa, V0 subunit c L homeolog): mRNA injection PMID:21761475
- atp6v0c.S (ATPase, H+ transporting, lysosomal 16kDa, V0 subunit c S homeolog): mRNA injection PMID:21761475
